# Noonan syndrome

Organism: Mus musculus
Source: Alliance of Genome Resources disease annotations
Evidence codes: IEA electronic annotation; TAS traceable author statement

A RASopathy that is characterized by mildly unusual facial features, short stature, heart defects, bleeding problems, skeletal malformations, and many other signs and symptoms.

Associated genes (19):
- Apaf1 (apoptotic peptidase activating factor 1): implicated, TAS (Apaf1<Gt(IRESBetageo)XIX18Pgr>) PMID:9753320
- Braf (B-Raf proto-oncogene, serine/threonine kinase): implicated via orthology, IEA based on BRAF (Hsa)
- Cbl (Cbl proto-oncogene): implicated via orthology, IEA based on cbl (Dre)
- F11 (coagulation factor XI): marker via orthology, IEA based on F11 (Hsa)
- Igf1 (insulin-like growth factor 1): marker via orthology, IEA based on IGF1 (Hsa)
- Igfals (insulin-like growth factor binding protein, acid labile subunit): marker via orthology, IEA based on IGFALS (Hsa)
- Kat6b (K(lysine) acetyltransferase 6B): implicated, TAS (Kat6b<Gt(pKC199)1Pgr>) PMID:21804188
- Kras (Kras proto-oncogene, GTPase): implicated via orthology, IEA based on KRAS (Hsa)
- Lztr1 (leucine-zipper-like transcriptional regulator, 1): implicated via orthology, IEA based on LZTR1 (Hsa), lztr1 (Dre)
- Plat (plasminogen activator, tissue): marker via orthology, IEA based on PLAT (Hsa)
- Plg (plasminogen): marker via orthology, IEA based on PLG (Hsa)
- Ptpn11 (protein tyrosine phosphatase, non-receptor type 11): implicated via orthology, IEA based on PTPN11 (Hsa), csw (Dme)
- Ptpn6 (protein tyrosine phosphatase, non-receptor type 6): implicated via orthology, IEA based on csw (Dme)
- Raf1 (Raf1 proto-oncogene, serine/threonine kinase): implicated via orthology, IEA based on RAF1 (Hsa)
- Rasa2 (RAS p21 protein activator 2): implicated via orthology, IEA based on RASA2 (Hsa)
- Rit1 (Ras-like without CAAX 1): implicated via orthology, IEA based on RIT1 (Hsa)
- Serpine1 (serine (or cysteine) peptidase inhibitor, clade E, member 1): marker via orthology, IEA based on SERPINE1 (Hsa)
- Sos1 (SOS Ras/Rac guanine nucleotide exchange factor 1): implicated via orthology, IEA based on SOS1 (Hsa)
- Spred2 (sprouty-related EVH1 domain containing 2): implicated via orthology, IEA based on SPRED2 (Hsa)

Further genes annotated to more specific terms (9):
- Hras (Hras proto-oncogene, GTPase)
- Mapk1 (mitogen-activated protein kinase 1)
- Mras (muscle and microspikes RAS)
- Nf1 (neurofibromin 1)
- Nras (Nras proto-oncogene, GTPase)
- Ppp1cb (protein phosphatase 1 catalytic subunit beta)
- Rras2 (RAS oncogene related 2)
- Shoc2 (Shoc2, leucine rich repeat scaffold protein)
- Sos2 (SOS Ras/Rho guanine nucleotide exchange factor 2)

Identifier: DOID:3490
Synonyms: familial Turner syndrome; female pseudo Turner syndrome; male Turner's syndrome; Male Turner Syndrome; Noonan's syndrome; Noonan Ehmke Syndrome
Parent terms: is a monogenic disease; is a RASopathy; is a congenital heart disease; is a connective tissue disease; is a Craniofacial Abnormalities
Child terms with annotated genes: Noonan syndrome 1 (2); Noonan syndrome 2 (1); Noonan syndrome 3 (3); Noonan syndrome 4 (1); Noonan syndrome 5 (1); Noonan syndrome 6 (1); Noonan syndrome 7 (1); Noonan syndrome 8 (1); Noonan syndrome 9 (1); Noonan syndrome 10 (1); neurofibromatosis-Noonan syndrome (1); Noonan syndrome 13 (1); Noonan syndrome 11 (1); Noonan syndrome 12 (1); Noonan Like Syndrome (2)
